Organism: Mus musculus
Source: Gene Ontology annotations
Aspect: biological process
Evidence codes: IDA direct assay; IEA electronic annotation; IGI genetic interaction; IMP mutant phenotype; ISO sequence orthology; ISS sequence or structural similarity

Genes annotated directly (12):
- Acod1 (aconitate decarboxylase 1): involved in, IDA PMID:23609450
- Cd36 (CD36 molecule): involved in, IMP PMID:20978343
- Duoxa1 (dual oxidase maturation factor 1): acts upstream of or within, IGI with Duox1 PMID:20233719
- Lcn2 (lipocalin 2): involved in, ISO; IEA
- Lep (leptin): involved in, ISO; IEA
- Nfe2l2 (nuclear factor, erythroid derived 2, like 2): involved in, IMP PMID:20978343
- Pdgfb (platelet derived growth factor subunit B): involved in, ISS; ISO
- Pdgfrb (platelet derived growth factor receptor, beta polypeptide): involved in, IMP PMID:19019919
- Ripk3 (receptor-interacting serine-threonine kinase 3): acts upstream of or within, IMP (positively regulates reactive oxygen species metabolic process) PMID:19498109 | involved in, IMP (happens during positive regulation of necroptotic process) PMID:21052097
- Romo1: involved in, ISS; IEA; ISO
- Tspo (translocator protein): involved in, IMP PMID:25470454; ISO; IEA
- Zc3h12a (zinc finger CCCH type containing 12A): involved in, IEA; ISO; ISS (occurs in endothelial cell of umbilical vein) PMID:22739135

Genes annotated directly: involved in, ISO (14):
- Cyp1b1 (cytochrome P450, family 1, subfamily b, polypeptide 1)
- Nox4 (NADPH oxidase 4)
- Thbs1 (thrombospondin 1)
- Cbr1b (carbonyl reductase 1B)
- Eif5a (eukaryotic translation initiation factor 5A)
- Plau (plasminogen activator, urokinase)
- Ptk2b (PTK2 protein tyrosine kinase 2 beta)
- Mapk14 (mitogen-activated protein kinase 14)
- Agt (angiotensinogen)
- Ager (advanced glycosylation end product-specific receptor)
- Sirpa (signal-regulatory protein alpha)
- Cbr1 (carbonyl reductase 1)
- Nox1 (NADPH oxidase 1)
- Nqo2 (N-ribosyldihydronicotinamide quinone reductase 2)

Genes annotated directly: involved in, IEA; ISO (10):
F2, Cdkn1a, Pid1, Gadd45a, Trp53, Tgfbr2, Grb2, Park7, Dcxr, Rnf41

Further genes annotated to more specific terms (48):
Crp, Agtr1a, Hvcn1, Duoxa2, Lypd11, Mfn2, Snca, Prkcd, F2rl1, Adcy10, Tyrobp, Tlr4, Elavl1, Sod1, Hdac4, Gnai2, Cxcl1, Slc5a3, App, Alox12, Sod2, Gstp1, Itgb2l, Gnai3, Grin1,
Itgam, Egfr, Rab27a, Itgb2, Ogt, Mapt, Syk, Zfp13, Fas, Foxo3, Clec7a, Tlr6, Il18, Cd177, Adgrb1, Clcn3, Nnt, Il4, Plcg2, Cyba, Tgfb1, Lypd10, Fpr2

GO term: positive regulation of reactive oxygen species metabolic process
Any process that activates or increases the frequency, rate or extent of reactive oxygen species metabolic process.
Identifier: GO:2000379
Synonyms: positive regulation of reactive oxygen species metabolism; positive regulation of ROS metabolic process
Parent terms: is a positive regulation of metabolic process; is a regulation of reactive oxygen species metabolic process
Regulates: positively regulates reactive oxygen species metabolic process
Child terms with annotated genes: positive regulation of superoxide anion generation (29); positive regulation of hydrogen peroxide catabolic process (2); positive regulation of reactive oxygen species biosynthetic process (25)
